APP-related cerebral amyloid angiopathy
Homo sapiens, Rat Genome Database disease ontology annotations

A cerebral amyloid angiopathy that has material basis in an autosomal dominant mutation of APP on chromosome 21q21.3.

Identifier: DOID:0070028
Synonyms: Cerebral Amyloid Angiopathy, App-Related; Cerebral Hemorrhage with Amyloidosis, Hereditary, Dutch Type; cerebroarterial amyloidosis, APP-related; HCHWAD; hereditary amyloidosis with cerebral hemorrhage, Dutch variant
Parent terms: is a autosomal dominant disease; is a Cerebral Hemorrhage; is a Familial Amyloidosis; is a cerebral amyloid angiopathy
Evidence codes: EXP inferred from experiment; IAGP association of genotype and phenotype

Genes annotated directly (2):
- CFHR1 (complement factor H related 1): IAGP from ClinVar PMID:25741868
- APP (amyloid beta precursor protein): EXP from CTD PMID:10821838; IAGP from OMIM; IAGP from ClinVar PMID:10821838; 6 more
